Phenotype: resistance to chemicals: decreased (oltipraz)
Species: Saccharomyces cerevisiae S288C
Database: Saccharomyces Genome Database phenotype annotations
Parent terms: is a resistance to chemicals: decreased

Genes whose perturbation gives this phenotype (10):
- COG8 (Golgi transport complex subunit COG8): null, homozygous diploid, systematic mutation set PMID:32780017
- SFH5 (Sfh5p): null, homozygous diploid, systematic mutation set PMID:32780017
- COG7 (Golgi transport complex subunit COG7): null, homozygous diploid, systematic mutation set PMID:32780017
- HEM2 (porphobilinogen synthase HEM2): null, heterozygous diploid, systematic mutation set PMID:32780017
- HEM3 (hydroxymethylbilane synthase): null, heterozygous diploid, systematic mutation set PMID:32780017
- HEM12 (uroporphyrinogen decarboxylase HEM12): null, heterozygous diploid, systematic mutation set PMID:32780017
- COG6 (Golgi transport complex subunit COG6): null, homozygous diploid, systematic mutation set PMID:32780017
- HEM1 (5-aminolevulinate synthase): null, heterozygous diploid, systematic mutation set PMID:32780017
- SOD1 (superoxide dismutase SOD1): null, homozygous diploid, systematic mutation set PMID:32780017
- CCS1 (copper chaperone CCS1): null, homozygous diploid, systematic mutation set PMID:32780017
